# PMC7788958-12014 2020 9310 MOESM3 ESM.xlsx-Up list-Gene Name

Organism: Homo sapiens
Source: Enrichr library Rummagene signatures
Set type: gene sets mined from supplementary tables of open-access papers
Resource: https://rummagene.com/

Labelled up (150):
ACSF3, ACSM1, AFMID, AHSP, AIF1, ALDH1A3, ALDH1B1, ALOX5, ALPL, APIP, APOA5, APOB, ARHGAP9, ARHGEF25, AXL, BCO2, BPGM, C4A, C4B, C4B_2, C9, CA1, CALHM6, CAMP, CCDC39,
CDA, CDC23, CDH13, CDHR2, CPLANE1, CRP, CTSC, CYP2A13, CYP2A6, CYP2A7, CYP3A5, DOCK9, EFHD1, EPB42, FAAH, FABP3, FCER1G, FCGR3A, FCGR3B, FCN1, FCN2, FGL1, FTL, GAA, GFM2,
GGACT, GLA, GPT2, GPX2, GSTA1, GSTA2, GSTA3, GSTA5, GSTM1, GSTM4, GSTM5, GSTT1, GSTZ1, GTPBP6, GYPA, GYPB, GYPC, GYPE, GZMA, H1-4, HAO2, HBB, HBD, HBE1, HEPACAM,
HLA-DQB1, HLA-DQB2, HLA-DRB1, HLA-DRB3, HLA-DRB4, HLA-DRB5, HMOX1, HP, HPGD, HPR, HRG, INMT, KIF26A, KIFC1, LRG1, LRIG1, MAN1C1, MBL2, MME, MMP9, MPO, MT1X, MT2A, MXRA7, NAIP,
NCAM1, NCF1, NCF1B, NCF1C, NDUFA6, NUCB2, ORM1, ORM2, OSBPL2, PCK1, PEPD, PF4, PF4V1, PITRM1, PLIN1, PLIN2, PLIN4, PON2, PPBP, PPP1R3G, PRTN3, PSMF1, RHCE, RHD, RHPN2,
RHPN2P1, RPS6KB2, SAA1, SAA2, SAA4, SASH1, SCLT1, SDS, SERPINB6, SMLR1, SNCA, SNRPE, SPTA1, SPTB, SRD5A2, STEAP4, TAT, THBD, TIMM8B, TSPAN8, UGT1A1, VNN1, XPNPEP2, ZMYND8, ZNF648

Study: PMC7788958
